Klf1 (Kruppel-like transcription factor 1 (erythroid))
Mus musculus, TFLink, small-scale evidence

Targets (6):
- Dnase2a (deoxyribonuclease II alpha): chromatin immunoprecipitation assay, inferred by curator [GTRD, TRRUST]; PMID 29087512, 27924024, 21807894
- Epb42 (erythrocyte membrane protein band 4.2): chromatin immunoprecipitation assay, inferred by curator [GTRD, TRRUST]; PMID 10395794, 29087512, 27924024
- Hbb-b2 (hemoglobin, beta adult minor chain): inferred by curator [TRRUST]; PMID 29087512, 18710946
- Hbb-bh1 (hemoglobin Z, beta-like embryonic chain): inferred by curator [TRRUST]; PMID 29087512, 18710946
- Il12b (interleukin 12b): inferred by curator [TRRUST]; PMID 14976188, 29087512
- Klf8 (Kruppel-like transcription factor 8): inferred by curator [TRRUST]; PMID 29087512, 18687676
